Organism: Mus musculus
Source: miEAA, GO Annotations indirect mature

microRNAs (1):
- mmu-miR-124-3p

microRNA set: DNA recombinase auxiliary factor complex (GO:0120231)
